Organism: Caenorhabditis elegans
Source: WormEnrichr library GO Biological Process AutoRIF
Set type: genes linked to the term through PubMed papers that mention both

Genes (90):
acd-1, ain-1, arr-1, che-11, che-13, che-2, che-6, cil-7, cmk-1, cnb-1, cng-3, crh-1, daf-10, daf-11, daf-12, daf-16, daf-18, daf-2, daf-25, daf-28, daf-3, daf-6, daf-7, daf-9, dbl-1,
deg-1, egl-4, egl-43, F46C5.9, flp-19, gcy-12, gcy-14, gcy-18, gcy-23, gcy-27, gcy-28, gcy-31, gcy-33, gcy-34, gcy-35, gcy-36, gcy-8, gcy-9, glr-1, gpa-3, grk-2, hda-2, hda-4, hif-1, hmbx-1,
hsf-1, hsp-90, ins-1, ins-7, kcc-3, kin-2, kin-29, lin-12, lin-42, lite-1, mef-2, ncs-1, npr-1, npr-9, nrde-3, nsy-7, odr-1, odr-3, osm-11, osm-5, osm-7, osm-9, pde-1, pde-2, pde-5,
rgs-2, rgs-3, saeg-1, saeg-2, str-2, tax-2, tax-4, tax-6, tol-1, unc-3, unc-43, wsp-1, xbx-1, Y45F10C.2, ykt-6

Gene list: cGMP metabolic process (GO:0046068)
